GO term: vesicle-mediated transport
Species: Drosophila melanogaster
Database: Gene Ontology annotations
Description: A cellular transport process in which transported substances are moved in membrane-bounded vesicles; transported substances are enclosed in the vesicle lumen or located in the vesicle membrane. The process begins with a step that directs a substance to the forming vesicle, and includes vesicle budding and coating. Vesicles are then targeted to, and fuse with, an acceptor membrane.
Identifier: GO:0016192
Synonyms: vesicle transport; vesicular transport
Parent terms: is a transport; is a cellular process
Child terms with annotated genes: exocytosis (87); receptor-mediated endocytosis (46); vesicle budding from membrane (18); vesicle fusion (57); endosome to lysosome transport (14); endosomal transport (146); vesicle cargo loading (6); SNARE complex disassembly (4); transcytosis (3); late endosome to vacuole transport (27); Golgi vesicle transport (145); plasma membrane to endosome transport (5); multivesicular body sorting pathway (32); vesicle-mediated transport to the plasma membrane (74); vesicle-mediated transport in synapse (87); vesicle-mediated intercellular transport (1)
Aspect: biological process
Evidence codes: IBA biological aspect of ancestor; IC inferred by curator; IDA direct assay; IEA electronic annotation; IEP expression pattern; IMP mutant phenotype; IPI physical interaction; ISM sequence model; ISS sequence or structural similarity; NAS non-traceable author statement; TAS traceable author statement

Genes annotated directly (69):
- alphaCOP (Coat Protein (coatomer) alpha): involved in, NAS PMID:11076973; IEA
- Ykt6 (YKT6 v-SNARE): involved in, ISS PMID:10908590
- Syt4 (Synaptotagmin 4): involved in, NAS PMID:10798391; IBA
- Rab11 (Rab11): involved in, IMP PMID:24607370
- Hsc70-4 (Heat shock protein 70 cognate 4): involved in, IMP PMID:12427870
- Rab32 (Rab32): involved in, IEA; ISS
- Ccz1 (Caffeine, calcium, zinc sensitivity 1): involved in, IEA; IBA
- Sec5 (Secretory 5): involved in, IMP PMID:24607370
- AP-1mu (Adaptor Protein complex 1, mu subunit): involved in, NAS PMID:11598180; IMP PMID:22389401; IEA; ISS
- Nsf2 (N-ethylmaleimide-sensitive factor 2): involved in, ISS PMID:7624376
- Clc (Clathrin light chain): involved in, NAS PMID:18356056; IEA
- Cdc42 (Cell division cycle 42): involved in, IMP PMID:24607370
- Vps39 (Vacuolar protein sorting 39): involved in, IEA; IBA; ISS PMID:23351085
- Bet1 (Blocked early in transport 1): involved in, IEA; ISS PMID:10908590
- Trs23 (TRAPP subunit 23): involved in, IEA; ISS PMID:10908590
- AP-2alpha (Adaptor Protein complex 2, alpha subunit): involved in, NAS PMID:11598180; IEA
- Cadps (Calcium-dependent secretion activator): involved in, NAS PMID:10798391
- Snap24 (Synaptosomal-associated protein 24kDa): involved in, NAS PMID:10798391; ISS
- Syx1A (Syntaxin 1A): involved in, NAS PMID:10798391; IEA
- Rep (Rab escort protein): involved in, NAS PMID:10798391; IBA
- Gdi (GDP dissociation inhibitor): involved in, NAS PMID:10798391; IBA
- Syx18 (Syntaxin 18): involved in, ISS PMID:10908590
- car (carnation): involved in, IEA; IBA
- Rop (Ras opposite): involved in, IEA; ISS PMID:10908590
- Rab3-GEF (Rab3 GDP-GTP exchange factor): involved in, NAS PMID:10798391
- Sytalpha (Synaptotagmin alpha): involved in, NAS PMID:10798391; IBA
- Vps33B (Vacuolar protein sorting 33B): involved in, IEA; IBA
- Vti1b (Vesicle transport through interaction with t-SNAREs 1b): involved in, ISS; ISM
- CanB (Calcineurin B): involved in, NAS PMID:10798391
- Snap25 (Synaptosomal-associated protein 25kDa): involved in, NAS PMID:10798391
- spir (spire): involved in, TAS PMID:12877999; IEA
- g (garnet): involved in, NAS PMID:11598180; IEA
- cni (cornichon): involved in, IMP PMID:16396907; IEA
- Rab26 (Rab26): involved in, ISS; IEA
- CanB2 (Calcineurin B2): involved in, NAS PMID:10798391
- Vps45 (Vacuolar protein sorting 45): involved in, IEA; IBA; ISS PMID:10908590
- AP-1gamma (Adaptor Protein complex 1, gamma subunit): involved in, NAS PMID:11598180; IEA
- cm (carmine): involved in, NAS PMID:11598180; IEA
- Afti (Aftiphilin): involved in, IMP PMID:22389401
- Rab3 (Rab3): involved in, NAS PMID:10798391; IPI with Klp98A PMID:26763909; ISS
- Vti1a (Vesicle transport through interaction with t-SNAREs 1a): involved in, IEA; ISS PMID:10908590
- cnir (cornichon related): involved in, IMP PMID:16396907; IEA
- AP-1sigma (Adaptor Protein complex 1, sigma subunit): involved in, NAS PMID:11598180; IMP PMID:22389401; IEA; ISS; 1 more
- Gga (Golgi-localized, gamma-adaptin ear containing, ARF binding protein): involved in, IMP PMID:19847956; IEA
- Syx16 (Syntaxin 16): involved in, NAS PMID:10798391; IEA
- Rab10 (Rab10): involved in, IMP PMID:24607370; ISS
- syd (sunday driver): involved in, IEP PMID:11106729; IBA
- rb (ruby): involved in, NAS PMID:11598180; IEA
- AP-2mu (Adaptor Protein complex 2, mu subunit): involved in, NAS PMID:11598180; IEA
- Trs31 (TRAPP subunit 31): involved in, ISS PMID:10908590
- Syt1 (Synaptotagmin 1): involved in, TAS PMID:10218158; TAS PMID:10656772; IMP PMID:7938019; IBA
- Rab3-GAP (Rab3 GTPase activating protein): involved in, NAS PMID:10798391
- Snap29 (Synaptosomal-associated protein 29kDa): involved in, ISS PMID:10908590
- Sec15 (Secretory 15): involved in, IMP PMID:24607370
- Syb (Synaptobrevin): involved in, NAS PMID:10798391; IEA
- Frq2 (Frequenin 2): involved in, NAS PMID:10798391
- lt (light): involved in, IEA; ISS PMID:23351085
- or (orange): involved in, NAS PMID:11598180; IEA; IBA
- nSyb (neuronal Synaptobrevin): involved in, NAS PMID:10798391; IEA
- AP-2sigma (Adaptor Protein complex 2, sigma subunit): involved in, NAS PMID:11598180; IEA; IBA
- Trs33 (TRAPP subunit 33): involved in, ISS PMID:10908590
- Membrin (membrin): involved in, IEA; ISS PMID:10908590
- Slh (SLY-1 homologous): involved in, IEA; ISS PMID:10908590
- Gmap (Golgi microtubule-associated protein): involved in, IDA PMID:16904228
- Syx4 (Syntaxin 4): involved in, IEA; ISS
- AP-1-2beta (Adaptor Protein complex 1/2, beta subunit): involved in, NAS PMID:11598180; IC PMID:8006084; IEA
- Chc (Clathrin heavy chain): involved in, NAS PMID:18356056; IEA
- unc-104 (uncoordinated-104): involved in, IMP PMID:17989365; IBA; IEA
- Sec22 (Secretory 22): involved in, ISS PMID:10908590

Genes annotated directly: involved in, IBA; IEA (8):
- Arf6 (ADP ribosylation factor 6)
- Arl4 (ADP ribosylation factor-like 4)
- Arf4 (ADP ribosylation factor 4)
- CG17819 (uncharacterized protein)
- Arl5 (ADP-ribosylation factor-like 5)
- Arl1 (ADP ribosylation factor-like 1)
- Arf1 (ADP ribosylation factor 1)
- Arl6 (ADP ribosylation factor-like 6)

Genes annotated directly: involved in, IEA (62):
- Arfrp1 (ADP-ribosylation factor related protein 1)
- Arl2 (ADP ribosylation factor-like 2)
- Arl8 (ADP ribosylation factor-like 8)
- Bet5 (Blocked early in transport 5)
- beta'COP (Coat Protein (coatomer) beta')
- betaCOP (Coat Protein (coatomer) beta)
- CG10345 (uncharacterized protein)
- CG14340 (uncharacterized protein)
- CG17883 (uncharacterized protein)
- CG2736 (uncharacterized protein)
- CG31741 (uncharacterized protein)
- CG32137 (uncharacterized protein)
- CG32576 (uncharacterized protein)
- CG33635 (uncharacterized protein)
- CG3829 (uncharacterized protein)
- CG40006 (uncharacterized protein)
- CG4645 (uncharacterized protein)
- CG5104 (uncharacterized protein)
- CG5445 (uncharacterized protein)
- CG7227 (uncharacterized protein)
- crq (croquemort)
- Dap160 (Dynamin associated protein 160)
- dnd (dead end)
- dor (deep orange)
- drpr (draper)
- dsb (debris buster)
- eater (eater)
- emp (epithelial membrane protein)
- EndoA (Endophilin A)
- fab1 (fab1 kinase)
- fy (fuzzy)
- gammaCOP (Coat Protein (coatomer) gamma)
- Gapvd1 (GTPase activating protein and VPS9 domains 1)
- HPS1 (Hermansky-Pudlak Syndrome 1)
- HPS4 (Hermansky-Pudlak Syndrome 4)
- in (inturned)
- LpR1 (Lipophorin receptor 1)
- LRP1 (LDL receptor protein 1)
- mgl (Megalin)
- Mon1 (Monensin sensitivity 1)
- ninaD (neither inactivation nor afterpotential D)
- p115 (p115)
- pes (peste)
- ptc (patched)
- Rabex-5 (Rabaptin-5-associated exchange factor for Rab5)
- RtGEF (Rho-type guanine nucleotide exchange factor)
- santa-maria (scavenger receptor acting in neural tissue and majority of rhodopsin is absent)
- Sar1 (Secretion-associated Ras-related 1)
- shrb (shrub)
- Snmp1 (Sensory neuron membrane protein 1)
- Snmp2 (Sensory neuron membrane protein 2)
- Snx27 (Sorting nexin 27)
- spri (sprint)
- Sr-CI (Scavenger receptor class C, type I)
- Syx13 (Syntaxin 13)
- Syx17 (Syntaxin 17)
- Syx5 (Syntaxin 5)
- Syx6 (Syntaxin 6)
- Syx7 (Syntaxin 7)
- Vamp7 (Vesicle-associated membrane protein 7)
- Vps8 (Vacuolar protein sorting 8)
- yl (yolkless)

Genes annotated directly: involved in, ISS; IBA (5):
Rab2 Rab30 Rab39 Rab4 RabX5

Genes annotated directly: involved in, ISS (24):
Rab9, Rab9Fb, Rab9E, Rab19, Rab6, Rab7, Rab9Db, Rab14, RabX4, Rab18, Rab9D, Rab40, Rab8, Rab21, Rab9Fa, Rab23, RabX2, Rab35, Rab1, Unc50, RabX1, Rab5, RabX6, Rab27

Genes annotated directly: involved in, IBA (16):
CG5021, step, TSG101, Muted, Syt7, CG9132, Sytbeta, CG14232, Syt12, CG5937, fwe, cert, jagn, siz, Sec71, Efa6

Complexes and other annotated entities (5):
- Adaptor complex AP-3: involved in, NAS PMID:11598180
- Adaptor complex AP-2: involved in, NAS PMID:11598180
- Adaptor complex AP-1: involved in, NAS PMID:11598180
- Clathrin complex: involved in, NAS PMID:18356056
- BLOC-2 complex: involved in, IEA

Further genes annotated to more specific terms (294):
Nrx-1 Tomosyn bw Tusp Rala GM130 Stam krz CG4074 Atg16 scrib wkd CG4953 Amnionless Vps37B mfr Atg5 Blos1 CG5447 rush Hsp83 gzl Synj CG1116 CCDC53
bai Nlg3 Nlg1 mop stac Trs20 Hap40 CG31495 garz Grip Sec3 AnxB9 Vps20 GCC185 cac twf Vps4 CHOp24 Reps Exo70 Arc1 CG11396 btsz Vps25 CHMP2B
w CG13784 CG15012 prt aus Lrrk Snx6 nuf fws Amph Cog7 CG8176 CG10254 Arr1 Tmf Vps15 mTor Pldn stmA ALiX opm Snx16 VhaAC45RP Yif1 PGAP5
spin Mvb12 p24-2 CG7011 st Mctp Snx17 Snapin Sys1 cpx CG9536 Cog3 Cog2 Rph CG5498 Rbsn-5 Cog1 lsn pkaap boca MFS9 mon2 ergic53 Als2 zetaCOP
lqf Bulli EndoB unc-13-4A Sec24CD Stip1 Rip11 PAPLA1 Tango1 CG8202 fidipidine LpR2 Blos2 Sec24AB Nedd4 Golgin97 IPIP CG4293 Cln3 VGAT CG5510 Atg6 Zw10 CG18659 alphaSnap
Csp MICAL-like CG32683 Vps28 l(3)76BDm tweek shi TBC1D23 Exo84 Vps51 Golgin84 Ehbp1 l(2)gd1 CG9067 Scamp Cog4 gammaSnap2 Vta1 Mer CG9356 CG3500 Git CG31787 CG2224 Sec16
strat Rme-8 GABPI Cubn Klp98A FAM21 KdelR Vha13 Swip-1 Dab CG31729 Ist1 stnA gry Madm stnB Rim CDase CG30423 lap Syn Golgin245 CG17660 Vps36 Gos28
wash Sec20 CG9951 Hip14 Vps29 Fmr1 Rho1 mth Scp1 TBC1D5 CG9308 Dysb Arr2 S CG15099 gammaSnap1 TER94 deltaCOP comt Strump Actn3 htt Sec23 Rlip Rich
Sec31 Vps35 Vps26 Vps11 Nlg4 CG9175 Vps16A p24-1 CG3652 Lamtor1 Rint1 Cubn2 aux Vps60 scat Vps53 Vps24 PICK1 BicD Snx1 Uba2 epsilonCOP Sbf Epg5 Vsp37A
CASK Lis-1 CG16865 Chmp1 CG13887 Sec13 Fife Yip1d1 CG3104 Use1 CG2747 myd Syx8 Nlg2 Vha68-2 Cog8 Vmat CG7083 sky Sec8 Su(dx) VGlut Cog6 loj Vps50
comm sau WASp SIDL brun l(2)gl Vps2 Ubc6 Syngr Sec10 Bet3 kst Sara SH3PX1 Snx3 eca Svip wls Vps16B DCTN2-p50 GCC88 Plekhm1 RabGGTa CG6005 IKKepsilon
ArfGAP3 Past1 Rbcn-3A SWIP stj Vps52 Lerp ATP6AP2 ema brp unc-13 Sec6 CG32069 Vap33 CG11857 Eps-15 CG9590 Hrs ex
